# congenital disorder of glycosylation, type 1DD

Organism: Homo sapiens
Source: GenCC gene-disease validity submissions

Genes (1):
- DHRSX (dehydrogenase/reductase X-linked): strong (autosomal recessive, PanelApp Australia) PMID:38821050

Identifier: MONDO:0975846
